Meiosis
Homo sapiens, Harmonizome dataset Reactome Pathways 2014

Link: http://www.reactome.org/PathwayBrowser/#/R-HSA-1500620
Set type: pathway

Genes (85):
SYCE2, LMNB1, SYCE1, H2BC15, MLH1, REC8, PRDM9, H2BC11, ATR, NBN, MRE11, SUN2, RPA1, BLM, H2AC20, POT1, STAG3, H2BC12, H2AC6, H2AC14, PSMC3IP, ATM, RAD51, LMNA, SYNE1,
H2BC14, H2BC3, H2BC9, RAD50, H2AB1, TEX15, H2BC1, H3-3A, DMC1, MSH5, DIDO1, BRCA1, H2AC4, MSH4, H3C15, RAD51C, RBBP8, HSPA2, SMC1B, SPO11, CDK4, H2BC5, BRCA2, SMC3, H4C1,
MND1, RPA3, TOP3A, SYNE2, TERF2IP, SYCP1, H2BC4, RAD21, TERF1, STAG1, H2BC17, H3C1, H2BC12L, H2BC26, TEX12, CDK2, SUN1, ACD, H2AC7, STAG2, H2AX, SMC1A, TINF2, H2BC21, H2AC18,
SYCP2, H2BC13, H2AZ1, H3-4, UBE2I, TERF2, FKBP6, SYCP3, RPA2, MLH3
